Transcription factor: TP53 (tumor protein p53)
Species: Homo sapiens
Database: ChEA3 tissue library, brain
Content: genes co-expressed with the factor in samples of this tissue

Co-expressed genes (300):
RPL7L1P7, RP11-468N14.10, TRIM15, OR8R1P, SARNP, ANAPC15, PPP1R26P4, CCDC167, THRAP3, RPL7, CNOT9, SINHCAF, LSM12, RPL3, TMEM209, FANCD2, DDX12P, TRA2A, RPS2P5, HMGN2, GSTP1, MARCKSL1P2, H2AZ1, ARID2, PAICS,
RAD51AP1, NUP107, SET, CASP2, ILF2, EIF2S3, MCM7, CKS2, TNFRSF9, G3BP1, HMGB2, TSPAN6, TCF23, CENPK, RREB1, MCM3, XRCC5, RP11-572P18.1, NONO, RBMX, SRSF10, DAZ4, PPP6R3, AMD1P4, HELLS,
NHSL1, LBR, RPS3, CRX, ANKRD10, ATP5MC2, SRSF3, ORC6, GLI3, BARD1, IQANK1, IL12RB1, RP11-343H5.4, OR13C1P, CCL28, LDHB, ZNF969P, EEF1A1, PTBP2, NUSAP1, CHD7, GGT6, BIRC5, EEF1A1P6, HMGA2,
UHRF1, C6orf132, AC011043.1, SRSF7, SF3B6, ZNF286A, SKIDA1, PSMD11, ZNF738, RP11-307A17.2, RPS11, EYA3, C1orf174, NUDT19, TOB1, H3P6, NUP160, SOX9, TPI1, G6PC1, AEBP2, CEP95, WDR62, AASS, ALDH1B1,
CTCFL, TIMELESS, FDFT1, MTPAP, TMX1, TOR1AIP2, FCAR, IAH1, BCL10, TNFAIP8, ATP8B3, RP11-229P13.2, SPC24, MMS22L, RPLP0, RANBP17, PDK1, LY9, NPM1, PAN3, PCLAF, TFAP2C, ADNP, CDKAL1, ZNF22,
REST, EXOSC8, TMEM236, HSPD1, MTF2, RNASEH2A, RRM2, AURKB, F2RL3, BANF1, C18orf54, NANOG, MAD2L1, MIER1, CASP14, SAR1A, KCNA7, AC005251.3, AL365202.1, SYNE2, RP11-286N22.8, MELK, RRM1, PTGIR, RP4-635E18.9,
ANP32E, PTTG1, EEF1A1P5, DNMT3A, IYD, ESPL1, SKA1, TRIM24, RHOH, ZNF662, EFCAB3, NSMCE2, DTL, PSMA2, PSMB5, RPL21, RAN, NCMAP, POGLUT1, SUPT16H, ZC3H4, TLK1, TGFBR1, MDS2, HMGB1,
IKZF3, UGT2A1, UBTFL11, NASP, PDE6A, TUBB, EEF1A1P13, PSMB6, POU2F3, GALR1, XRCC6, RPL18A, PSMA3, NIBAN3, CCDC200, PRRG4, KIF4A, HCAR1, EZH2, ZFP42, SRP9, OCLN, RP11-515E23.1, KIF14, TMSB15A,
SLC15A1, CTD-2311M21.2, RPL7P23, TRIM72, LYL1, USHBP1, NUGGC, PSMB1, FAM111A, RP5-1000K24.2, SCIN, ZNF665, DDX47, RNF135, RPS3A, NOP10, IDH1, SPN, CSNK1A1, LIX1, GCSAML, IGF2BP3, WDHD1, SMC3, PRIM2,
SACK1F, RP11-613M5.2, C2orf68, WEE1, KIR3DX1, NUP43, KIF2C, NDE1P2, SDHD, PTPN7, TMEM68, PLIN5, H4C15, MKI67, MOCOS, APEX1, BRCA1, XKR5, RPL21P28, IGDCC4, KIF23, GJC1, MZB1, FFAR2, SLC5A1,
HSP90AB1, TRIM59, FANCI, HNRNPC, WTAP, MIR1915HG, KLRK1, NUAK2, SLC51A, FRG1, RP11-111F16.2, NCAPD2, HNRNPA1, NECTIN4, ZNF66, CCT5, HNRNPR, QRICH1, ZNF462, ZNF714, PRR11, FBXO48, CHEK1, SMC2, DCLRE1C,
AC002429.5, ZC3H12D, CTC-359D24.3, SHISAL2A, MDM4, CHST5, EPHA1, SLIRP-OT1, ITK, RP11-490K7.4, PSMA6, SLC22A25, NBPF14, BROX, TGIF2, CDC123, TTI1, TMEM105, FANCM, PSMB3, AP1S3, DDX18, ZNF121, RP11-294O2.1, PNPLA1
